GO term: inositol-1,4-bisphosphate 1-phosphatase activity
Species: Bos taurus
Database: Gene Ontology annotations
Description: Catalysis of the reaction: 1D-myo-inositol 1,4-bisphosphate + H2O = 1D-myo-inositol 4-phosphate + phosphate.
Identifier: GO:0004441
Parent terms: is a inositol bisphosphate phosphatase activity
Aspect: molecular function
Evidence codes: IBA biological aspect of ancestor; IDA direct assay; IEA electronic annotation; ISS sequence or structural similarity

Genes annotated directly (2):
- BPNT1 (3'(2'), 5'-bisphosphate nucleotidase 1): enables, IEA; ISS
- INPP1 (inositol polyphosphate-1-phosphatase): enables, IDA PMID:8107142; IEA; IBA
